Organism: Pseudomonas aeruginosa PAO1
Source: Gene Ontology annotations
Aspect: biological process
Evidence codes: IBA biological aspect of ancestor

Genes annotated directly (2):
- phaD (poly(3-hydroxyalkanoic acid) depolymerase): involved in, IBA
- PA3586 (hydrolase): involved in, IBA

GO term: glycerolipid catabolic process
The chemical reactions and pathways resulting in the breakdown of glycerolipids, any lipid with a glycerol backbone.
Identifier: GO:0046503
Synonyms: glycerolipid breakdown; glycerolipid catabolism; glycerolipid degradation
Parent terms: is a lipid catabolic process; is a glycerolipid metabolic process
